Organism: Homo sapiens
Source: Enrichr library Rummagene transcription factors
Set type: gene sets mined from supplementary tables of open-access papers
Resource: https://rummagene.com/

Genes (50):
ARHGEF11, PKP3, PPP1CA, MYLK, MMP14, TNF, ANXA3, NDUFS2, GALNT3, SSR1, IDE, CCNF, SNCB, SELENOP, CAPG, PRPS1, PUS1, PREP, EPHB3, SPC24, RUVBL2, TLR6, EMP1, LAMB3, ITPRID1,
CDKN3, HACL1, BUB1B, LDLR, CCND2, VAV3, ISG20, NDUFB3, CREBBP, THBS3, EPSTI1, TAF13, EIF2AK3, MCEE, H1-0, TFPI2, RASGRP1, FZD2, HSD17B6, LIF, STX16, CTSD, RNF31, ACADL, TRIB3

Gene set: PMC6042247-NIHMS966841-supplement-Sup Table 2.xlsx-Gene Sets-FOXA2 FOXA2
Study: PMC6042247
